Organism: Homo sapiens
Source: Enrichr library DisGeNET
Set type: genes associated with a disease
Resource: https://www.disgenet.org

Genes (17):
- GLA (galactosidase alpha)
- DNA2 (DNA replication helicase/nuclease 2)
- FUZ (fuzzy planar cell polarity protein)
- LEMD3 (LEM domain containing 3)
- FANCD2 (FA complementation group D2)
- GLI3 (GLI family zinc finger 3)
- CCBE1 (collagen and calcium binding EGF domains 1)
- NIPBL (NIPBL cohesin loading factor)
- FANCC (FA complementation group C)
- XRCC4 (X-ray repair cross complementing 4)
- CCNQ (cyclin Q)
- FANCA (FA complementation group A)
- VANGL1 (VANGL planar cell polarity protein 1)
- SNRPB (small nuclear ribonucleoprotein polypeptides B and B1)
- ARID1B (AT-rich interaction domain 1B)
- FANCE (FA complementation group E)
- HOXD13 (homeobox D13)

Gene list: Ectopic kidney
